Organism: Homo sapiens
Source: Harmonizome dataset GO Biological Process Annotations
Set type: biological process
Association: gene-biological process associations from curated gene annotations
Measurement: association by literature curation

Genes (11):
CAV3 GJA1 GSK3A HDAC2 NOG PI16 RBP4 SAV1 TBX5 TGFBR2 TP73

Gene list: negative regulation of cardiac muscle tissue growth
Any process that stops, prevents, or reduces the frequency, rate or extent of cardiac muscle growth. (Gene Ontology, GO_0055022)
Link: http://amigo.geneontology.org/amigo/term/GO:0055022
